Organism: Mus musculus
Source: Gene Ontology annotations
Aspect: biological process
Evidence codes: IMP mutant phenotype

Genes annotated directly (2):
- Nol3 (nucleolar protein 3 (apoptosis repressor with CARD domain)): acts upstream of or within, IMP (occurs in heart) PMID:18782777
- Ndufs4 (NADH:ubiquinone oxidoreductase core subunit S4): acts upstream of or within, IMP PMID:29501746

GO term: response to injury involved in regulation of muscle adaptation
Any process that results in a change in state or activity of a cell or an organism (in terms of movement, secretion, enzyme production, gene expression, etc.) as a result of a injury. This process occurs as part of the regulation of muscle adaptation.
Identifier: GO:0014876
Parent terms: is a response to wounding
